MP_ABNORMAL_BRANCHING_INVOLVED_IN_TERMINAL_BRONCHIOLE_MORPHOGENESIS
Mus musculus, MSigDB 2026.2.Mm, Mammalian Phenotype Ontology

anomaly in the process in which the branched structure of the terminal bronchioles are generated and organized

Exact source: MP:0011031

Members (7):
- Bag6 (BCL2-associated athanogene 6)
- Celsr1 (cadherin, EGF LAG seven-pass G-type receptor 1)
- Nr3c1 (nuclear receptor subfamily 3, group C, member 1)
- Lox (lysyl oxidase)
- Timp3 (tissue inhibitor of metalloproteinase 3)
- Vangl2 (VANGL planar cell polarity 2)
- Nfib (nuclear factor I/B)
